# SARS-CoV-1-host interactions

Organism: Homo sapiens
Source: Harmonizome dataset Reactome Pathways 2024
Set type: pathway
Association: protein-pathway associations from curated pathways
Measurement: association by literature curation

Genes (98):
BCL2L1, BST2, CASP1, CAV1, EEF1A1, EP300, FAU, FKBP1A, HNRNPA1, IFIH1, IKBKE, IRAK2, IRF3, ITCH, KPNA2, KPNB1, MAVS, NFKB1, NFKBIA, NLRP3, NMI, NPIPB3, NPM1, PALS1, PCBP2,
PDPK1, PKLR, PPIA, PPIB, PPIG, PPIH, PSMC6, PYCARD, RCAN3, RELA, RIGI, RIPK1, RIPK3, RPS10, RPS11, RPS12, RPS13, RPS14, RPS15, RPS15A, RPS16, RPS17, RPS18, RPS19, RPS2,
RPS20, RPS21, RPS23, RPS24, RPS25, RPS26, RPS27, RPS27A, RPS27L, RPS28, RPS29, RPS3, RPS3A, RPS4X, RPS4Y1, RPS4Y2, RPS5, RPS6, RPS7, RPS8, RPS9, RPSA, RUNX1, SERPINE1, SFN,
SFTPD, SIKE1, SMAD3, SMAD4, SP1, STING1, TBK1, TKFC, TLR7, TOMM70, TRAF3, TRAF6, TRIM25, UBA52, UBB, UBC, UBE2I, YWHAB, YWHAE, YWHAG, YWHAH, YWHAQ, YWHAZ

Link: https://reactome.org/PathwayBrowser/#/R-HSA-9692914
